# Salivary gland cancer adult

Organism: Homo sapiens
Source: Enrichr library Rare Diseases AutoRIF Gene Lists
Set type: genes associated with a disease
Resource: https://amp.pharm.mssm.edu/geneshot/

Genes (116):
ACCS, ACTA2, ADM, AGA, AIP, ALK, ANG, APC, ARC, ATF1, BAD, BAX, BCL2, BCR, BID, BMI1, BRAF, CAD, CASP3, CCND1, CD24, CD34, CD4, CD44, CD5,
CD68, CD79A, CD99, CDH1, CDK4, CDKN1A, CDKN1B, CDKN2A, CEACAM5, CKAP4, COIL, CRTC1, CTNNB1, CYLD, DST, ECD, EGF, EGFR, EPCAM, ERBB2, ERBB3, ETV6, EWSR1, FES, FGF2,
FGFR1, FGFR2, GAL, GAN, GATA3, GFAP, HMGA2, HP, HRAS, IDE, INHA, KIT, KL, KRAS, KRT5, KRT7, KY, MALT1, MAML2, MARCO, MCC, MDM2, MGMT, MIB1, MKI67,
MMP9, MOK, MTOR, MUC1, MUC2, MUC4, MUC5AC, MUC6, MVD, MYB, MYC, NFIB, NODAL, NOTCH1, NRAS, NTRK3, PCNA, PIK3CA, PIP, PLAG1, POLE, POMC, POR, PTEN, PTGS2,
PTS, RASSF1, RB1, REN, RET, SNAI1, SOX10, STAT5A, TGFB1, TLE5, TP53, TP63, VEGFA, VEGFC, VIP, WT1
